pantothenate biosynthetic process
Dictyostelium discoideum, Gene Ontology annotations

The chemical reactions and pathways resulting in the formation of pantothenate, the anion of pantothenic acid. It is a B complex vitamin that is a constituent of coenzyme A and is distributed ubiquitously in foods.

Identifier: GO:0015940
Synonyms: pantothenate anabolism; pantothenate biosynthesis; pantothenate formation; pantothenate synthesis; vitamin B5 biosynthesis; vitamin B5 biosynthetic process
Parent terms: is a pantothenate metabolic process; is a water-soluble vitamin biosynthetic process; is a modified amino acid biosynthetic process; is a monocarboxylic acid biosynthetic process
Aspect: biological process
Evidence codes: IBA biological aspect of ancestor; IEA electronic annotation; ISS sequence or structural similarity

Genes annotated directly (2):
- DDB_G0286637 (2-dehydropantoate 2-reductase): acts upstream of or within, ISS | involved in, IEA; IBA
- panC (pantoate-beta-alanine ligase): acts upstream of or within, ISS | involved in, IEA; ISS; IBA
